# protein localization to nucleoplasm

Organism: Homo sapiens
Source: miEAA, miRPathDB GO Biological process mature

microRNAs (2):
hsa-miR-935, hsa-miR-16-5p
